Organism: Homo sapiens
Source: Harmonizome dataset GO Biological Process Annotations 2023
Set type: biological process
Association: gene-biological process associations from curated gene annotations
Measurement: association by literature curation

Genes (7):
- TAP2 (transporter 2, ATP binding cassette subfamily B member)
- ABCB9 (ATP binding cassette subfamily B member 9)
- CD209 (CD209 molecule)
- TAP1 (transporter 1, ATP binding cassette subfamily B member)
- CDH17 (cadherin 17)
- CLEC4M (C-type lectin domain family 4 member M)
- DISP1 (dispatched RND transporter family member 1)

Gene set: peptide transport
The directed movement of peptides, compounds of two or more amino acids where the alpha carboxyl group of one is bound to the alpha amino group of another, into, out of or within a cell, or between cells, by means of some agent such as a transporter or pore. (Gene Ontology, GO_0015833)
Link: http://amigo.geneontology.org/amigo/term/GO_0015833
